# protein tyrosine kinase binding

Organism: Xenopus tropicalis
Source: Gene Ontology annotations
Aspect: molecular function
Evidence codes: IBA biological aspect of ancestor; IEA electronic annotation

Binding to protein tyrosine kinase.

Genes annotated directly (3):
- bank1 (B cell scaffold protein with ankyrin repeats 1): enables, IBA
- dusp22 (dual specificity phosphatase 22): enables, IEA
- dusp22a (dual specificity protein phosphatase 22-A): enables, IEA

Further genes annotated to more specific terms (34):
acp4, alkal1, alkal2, angpt1, angpt2, artn, cblc, cpne3, crk, crkl, frs2, frs3, gab2, gdnf, irs1, irs2, irs4, LOC100498409, LOC549936, mst1, nck1, nck2, nrtn, pspn, ptpn11,
ptpn11b, sh2b1, sh2b2, sh2b3, shc1, shc2, shc3, shc4, tradd

Identifier: GO:1990782
Synonyms: tyrosine kinase binding
Parent terms: is a protein kinase binding
Child terms with annotated genes: receptor tyrosine kinase binding (34)
